Gene set: NSC25485 CTD 00006443
Species: Homo sapiens
Database: Enrichr library DSigDB
Set type: genes related to a drug: targets, kinase assay hits, perturbation signatures and literature links
Resource: http://tanlab.ucdenver.edu/DSigDB/DSigDBv1.0/

Genes (130):
- A2M (alpha-2-macroglobulin)
- ABCB1 (ATP binding cassette subfamily B member 1)
- ACAA2 (acetyl-CoA acyltransferase 2)
- ACTA2 (actin alpha 2, smooth muscle)
- ADH1C (alcohol dehydrogenase 1C (class I), gamma polypeptide)
- ANXA1 (annexin A1)
- ANXA2 (annexin A2)
- APP (amyloid beta precursor protein)
- AR (androgen receptor)
- ARAF (A-Raf proto-oncogene, serine/threonine kinase)
- ARIH1 (ariadne RBR E3 ubiquitin protein ligase 1)
- ARPC5 (actin related protein 2/3 complex subunit 5)
- ARRB1 (arrestin beta 1)
- ASAH1 (N-acylsphingosine amidohydrolase 1)
- ATAD5 (ATPase family AAA domain containing 5)
- ATP12A (ATPase H+/K+ transporting non-gastric alpha2 subunit)
- ATP1A1 (ATPase Na+/K+ transporting subunit alpha 1)
- ATP1A2 (ATPase Na+/K+ transporting subunit alpha 2)
- ATP1A3 (ATPase Na+/K+ transporting subunit alpha 3)
- ATP4B (ATPase H+/K+ transporting subunit beta)
- ATP5F1A (ATP synthase F1 subunit alpha)
- BAHD1 (bromo adjacent homology domain containing 1)
- BAX (BCL2 associated X, apoptosis regulator)
- CALML5 (calmodulin like 5)
- CANX (calnexin)
- CASP3 (caspase 3)
- CCDC14 (coiled-coil domain containing 14)
- CCNA1 (cyclin A1)
- CCNA2 (cyclin A2)
- CDK2 (cyclin dependent kinase 2)
- CDKN1A (cyclin dependent kinase inhibitor 1A)
- CFTR (CF transmembrane conductance regulator)
- CLDN1 (claudin 1)
- CNPY2 (canopy FGF signaling regulator 2)
- CYC1 (cytochrome c1)
- CYP19A1 (cytochrome P450 family 19 subfamily A member 1)
- DDOST (dolichyl-diphosphooligosaccharide--protein glycosyltransferase non-catalytic subunit)
- DRD1 (dopamine receptor D1)
- DSG1 (desmoglein 1)
- DUT (deoxyuridine triphosphatase)
- ECE1 (endothelin converting enzyme 1)
- ECHS1 (enoyl-CoA hydratase, short chain 1)
- EIF3K (eukaryotic translation initiation factor 3 subunit K)
- EPAS1 (endothelial PAS domain protein 1)
- ERCC4 (ERCC excision repair 4, endonuclease catalytic subunit)
- ESR1 (estrogen receptor 1)
- FANCD2 (FA complementation group D2)
- FANCF (FA complementation group F)
- FANCI (FA complementation group I)
- FARS2 (phenylalanyl-tRNA synthetase 2, mitochondrial)
- FH (fumarate hydratase)
- FKBP7 (FKBP prolyl isomerase 7)
- GALR3 (galanin receptor 3)
- GC (GC vitamin D binding protein)
- GLRB (glycine receptor beta)
- GMNN (geminin DNA replication inhibitor)
- GTPBP6 (GTP binding protein 6)
- HIF1A (hypoxia inducible factor 1 subunit alpha)
- HNRNPA2B1 (heterogeneous nuclear ribonucleoprotein A2/B1)
- HNRNPDL (heterogeneous nuclear ribonucleoprotein D like)
- HPCAL1 (hippocalcin like 1)
- HRG (histidine rich glycoprotein)
- HSPD1 (heat shock protein family D (Hsp60) member 1)
- HTR5A (5-hydroxytryptamine receptor 5A)
- IDH1 (isocitrate dehydrogenase (NADP(+)) 1)
- IL1B (interleukin 1 beta)
- IL2RA (interleukin 2 receptor subunit alpha)
- IL2RB (interleukin 2 receptor subunit beta)
- KCND2 (potassium voltage-gated channel subfamily D member 2)
- KCNH2 (potassium voltage-gated channel subfamily H member 2)
- KLF5 (KLF transcription factor 5)
- LGALS1 (galectin 1)
- LSS (lanosterol synthase)
- MAPK7 (mitogen-activated protein kinase 7)
- MC4R (melanocortin 4 receptor)
- MDH2 (malate dehydrogenase 2)
- MDM2 (MDM2 proto-oncogene)
- MDM4 (MDM4 regulator of p53)
- MITF (melanocyte inducing transcription factor)
- MYC (MYC proto-oncogene, bHLH transcription factor)
- MYL12A (myosin light chain 12A)
- NCOA1 (nuclear receptor coactivator 1)
- NCOA2 (nuclear receptor coactivator 2)
- NCOA3 (nuclear receptor coactivator 3)
- NFE2L2 (NFE2 like bZIP transcription factor 2)
- NOD1 (nucleotide binding oligomerization domain containing 1)
- NOD2 (nucleotide binding oligomerization domain containing 2)
- NPC2 (NPC intracellular cholesterol transporter 2)
- NPY1R (neuropeptide Y receptor Y1)
- NPY2R (neuropeptide Y receptor Y2)
- NR2F2 (nuclear receptor subfamily 2 group F member 2)
- NR3C1 (nuclear receptor subfamily 3 group C member 1)
- NR5A1 (nuclear receptor subfamily 5 group A member 1)
- NR5A2 (nuclear receptor subfamily 5 group A member 2)
- OPRD1 (opioid receptor delta 1)
- OPRM1 (opioid receptor mu 1)
- PARP1 (poly(ADP-ribose) polymerase 1)
- PCNA (proliferating cell nuclear antigen)
- PDCD6 (programmed cell death 6)
- PFDN5 (prefoldin subunit 5)
- PFN1 (profilin 1)
- PLA2G3 (phospholipase A2 group III)
- PPT2 (palmitoyl-protein thioesterase 2)
- PSMB6 (proteasome 20S subunit beta 6)
- PTBP1 (polypyrimidine tract binding protein 1)
- PTPN2 (protein tyrosine phosphatase non-receptor type 2)
- RAB11B (RAB11B, member RAS oncogene family)
- ROCK1 (Rho associated coiled-coil containing protein kinase 1)
- ROCK2 (Rho associated coiled-coil containing protein kinase 2)
- RPA3 (replication protein A3)
- RPGRIP1L (RPGRIP1 like)
- S100A13 (S100 calcium binding protein A13)
- S1PR4 (sphingosine-1-phosphate receptor 4)
- SGK1 (serum/glucocorticoid regulated kinase 1)
- SGK2 (serum/glucocorticoid regulated kinase 2)
- SGK3 (serum/glucocorticoid regulated kinase family member 3)
- SLC5A5 (solute carrier family 5 member 5)
- SLC5A6 (solute carrier family 5 member 6)
- SLC6A3 (solute carrier family 6 member 3)
- SMAD3 (SMAD family member 3)
- STAT3 (signal transducer and activator of transcription 3)
- STK33 (serine/threonine kinase 33)
- TDP1 (tyrosyl-DNA phosphodiesterase 1)
- TNF (tumor necrosis factor)
- TNFRSF10B (TNF receptor superfamily member 10b)
- TNFSF10 (TNF superfamily member 10)
- TPI1 (triosephosphate isomerase 1)
- TPT1 (tumor protein, translationally-controlled 1)
- TXN (thioredoxin)
- ZFHX3 (zinc finger homeobox 3)
